Gene set: oxidoreductase complex
Organism: Homo sapiens
Source: Harmonizome dataset COMPARTMENTS Curated Protein Localization Evidence Scores
Set type: cellular component
Association: protein-cellular component associations by integrating evidence from manual literature curation
Measurement: association by literature curation
Any protein complex that possesses oxidoreductase activity. (Gene Ontology, GO_1990204)

Genes (78):
- NDUFB10 (NADH:ubiquinone oxidoreductase subunit B10)
- NDUFA8 (NADH:ubiquinone oxidoreductase subunit A8)
- NDUFA1 (NADH:ubiquinone oxidoreductase subunit A1)
- NDUFA3 (NADH:ubiquinone oxidoreductase subunit A3)
- NDUFA2 (NADH:ubiquinone oxidoreductase subunit A2)
- NDUFA5 (NADH:ubiquinone oxidoreductase subunit A5)
- COXFA4 (cytochrome c oxidase associated subunit FA4)
- NDUFA7 (NADH:ubiquinone oxidoreductase subunit A7)
- NDUFA6 (NADH:ubiquinone oxidoreductase subunit A6)
- NDUFV2 (NADH:ubiquinone oxidoreductase core subunit V2)
- NDUFB1 (NADH:ubiquinone oxidoreductase subunit B1)
- NDUFB2 (NADH:ubiquinone oxidoreductase subunit B2)
- NDUFB3 (NADH:ubiquinone oxidoreductase subunit B3)
- NDUFA9 (NADH:ubiquinone oxidoreductase subunit A9)
- NDUFS1 (NADH:ubiquinone oxidoreductase core subunit S1)
- NDUFS2 (NADH:ubiquinone oxidoreductase core subunit S2)
- NDUFB11 (NADH:ubiquinone oxidoreductase subunit B11)
- NDUFV1 (NADH:ubiquinone oxidoreductase core subunit V1)
- NDUFV3 (NADH:ubiquinone oxidoreductase subunit V3)
- NDUFAB1 (NADH:ubiquinone oxidoreductase subunit AB1)
- NDUFC1 (NADH:ubiquinone oxidoreductase subunit C1)
- NDUFA10 (NADH:ubiquinone oxidoreductase subunit A10)
- NDUFS8 (NADH:ubiquinone oxidoreductase core subunit S8)
- NDUFS7 (NADH:ubiquinone oxidoreductase core subunit S7)
- NDUFS6 (NADH:ubiquinone oxidoreductase subunit S6)
- NDUFS5 (NADH:ubiquinone oxidoreductase subunit S5)
- NDUFS4 (NADH:ubiquinone oxidoreductase subunit S4)
- NDUFS3 (NADH:ubiquinone oxidoreductase core subunit S3)
- NDUFB4 (NADH:ubiquinone oxidoreductase subunit B4)
- NDUFB5 (NADH:ubiquinone oxidoreductase subunit B5)
- NDUFAF1 (NADH:ubiquinone oxidoreductase complex assembly factor 1)
- NDUFC2 (NADH:ubiquinone oxidoreductase subunit C2)
- NDUFA12 (NADH:ubiquinone oxidoreductase subunit A12)
- NDUFA11 (NADH:ubiquinone oxidoreductase subunit A11)
- NDUFA13 (NADH:ubiquinone oxidoreductase subunit A13)
- NDUFB9 (NADH:ubiquinone oxidoreductase subunit B9)
- NDUFB6 (NADH:ubiquinone oxidoreductase subunit B6)
- NDUFB7 (NADH:ubiquinone oxidoreductase subunit B7)
- NDUFB8 (NADH:ubiquinone oxidoreductase subunit B8)
- SDHD (succinate dehydrogenase complex subunit D)
- SDHB (succinate dehydrogenase complex iron sulfur subunit B)
- SDHA (succinate dehydrogenase complex flavoprotein subunit A)
- SDHC (succinate dehydrogenase complex subunit C)
- DLAT (dihydrolipoamide S-acetyltransferase)
- BCKDHA (branched chain keto acid dehydrogenase E1 subunit alpha)
- PDK2 (pyruvate dehydrogenase kinase 2)
- BCS1L (BCS1 ubiquinol-cytochrome c reductase complex chaperone)
- DBT (dihydrolipoamide branched chain transacylase E2)
- BCKDK (branched chain keto acid dehydrogenase kinase)
- BCKDHB (branched chain keto acid dehydrogenase E1 subunit beta)
- NCF4 (neutrophil cytosolic factor 4)
- P4HB (prolyl 4-hydroxylase subunit beta)
- NCF1 (neutrophil cytosolic factor 1)
- NCF1C (neutrophil cytosolic factor 1C (pseudogene))
- PDHB (pyruvate dehydrogenase E1 subunit beta)
- PDHA1 (pyruvate dehydrogenase E1 subunit alpha 1)
- NOX1 (NADPH oxidase 1)
- CYBB (cytochrome b-245 beta chain)
- CYBA (cytochrome b-245 alpha chain)
- NOXA1 (NADPH oxidase activator 1)
- UQCR10 (ubiquinol-cytochrome c reductase, complex III subunit X)
- NCF2 (neutrophil cytosolic factor 2)
- UQCRH (ubiquinol-cytochrome c reductase hinge protein)
- NOXO1 (NADPH oxidase organizer 1)
- UQCRFS1 (ubiquinol-cytochrome c reductase, Rieske iron-sulfur polypeptide 1)
- GCSH (glycine cleavage system protein H)
- UQCRC2 (ubiquinol-cytochrome c reductase core protein 2)
- UQCRC1 (ubiquinol-cytochrome c reductase core protein 1)
- UQCRB (ubiquinol-cytochrome c reductase binding protein)
- P4HA2 (prolyl 4-hydroxylase subunit alpha 2)
- DLST (dihydrolipoamide S-succinyltransferase)
- P4HA1 (prolyl 4-hydroxylase subunit alpha 1)
- NOX4 (NADPH oxidase 4)
- GPD1L (glycerol-3-phosphate dehydrogenase 1 like)
- GPD1 (glycerol-3-phosphate dehydrogenase 1)
- GPD2 (glycerol-3-phosphate dehydrogenase 2)
- OGDH (oxoglutarate dehydrogenase)
- NOX3 (NADPH oxidase 3)
